Organism: Mus musculus
Source: miEAA, GO Annotations indirect mature

microRNAs (6):
- mmu-miR-129-5p
- mmu-miR-3074-2-3p
- mmu-miR-3087-3p
- mmu-miR-324-3p
- mmu-miR-340-5p
- mmu-miR-5101

microRNA set: positive regulation of stress granule assembly (GO:0062029)
